GO term: rRNA acetylation involved in maturation of SSU-rRNA
Species: Xenopus laevis
Database: Gene Ontology annotations
Description: Any rRNA acetylation that is involved in maturation of SSU-rRNA.
Identifier: GO:1904812
Synonyms: rRNA acetylation involved in SSU-rRNA maturation
Parent terms: is a rRNA acetylation; part of maturation of SSU-rRNA
Aspect: biological process
Evidence codes: IEA electronic annotation

Genes annotated directly (1):
- nat10.L (N-acetyltransferase 10 (GCN5-related) L homeolog): acts upstream of or within, IEA
